GO term: thyroxine 5-deiodinase activity
Species: Xenopus laevis
Database: Gene Ontology annotations
Description: Catalysis of the reaction: 3,3',5'-triiodo-L-thyronine + iodide + acceptor + H+ = L-thyroxine + acceptor-H2.
Identifier: GO:0033798
Synonyms: inner ring-deiodinating pathway
Parent terms: is a oxidoreductase activity, acting on X-H and Y-H to form an X-Y bond
Aspect: molecular function
Evidence codes: IDA direct assay; IEA electronic annotation; ISS sequence or structural similarity

Genes annotated directly (2):
- dio1.L (deiodinase, iodothyronine type 1 L homeolog): enables, IDA PMID:16601143; IEA
- dio3.L (deiodinase, iodothyronine, type 3 L homeolog): enables, IEA; ISS
